Organism: Homo sapiens
Source: miEAA, miRPathDB GO Biological process mature

microRNAs (13):
hsa-miR-9-5p, hsa-miR-153-3p, hsa-miR-140-5p, hsa-miR-301b-3p, hsa-miR-130a-3p, hsa-miR-199a-5p, hsa-miR-376c-3p, hsa-miR-518b, hsa-miR-422a, hsa-miR-145-5p, hsa-miR-125b-5p, hsa-miR-34a-3p, hsa-miR-574-3p

microRNA set: hair follicle development
